Organism: Homo sapiens
Source: Human Phenotype Ontology gene annotations

Genes with this phenotype in their diseases (4):
- HPS6 (HPS6 biogenesis of lysosomal organelles complex 2 subunit 3): Hermansky-Pudlak syndrome 6 (OMIM:614075, 1/4)
- RECQL4 (RecQ like helicase 4): Baller-Gerold syndrome (OMIM:218600)
- RPL17 (ribosomal protein L17): Diamond-Blackfan anemia 22 (OMIM:621262, 1/10)
- TCTN3 (tectonic family member 3): Orofaciodigital syndrome type 4 (ORPHA:2753, occasional)

Further genes annotated to more specific terms (13):
CACHD1 CD3G CDK8 DACT1 ELF4 ITGAV KDM6A KMT2D NCF4 PKP1 SALL1 SYK TGFB1

Phenotype: Perineal fistula
The presence of a fistula between the bowel and the perineum.
Identifier: HP:0004871
Parent terms: is a Urogenital fistula
Child terms with annotated genes: Rectoperineal fistula (4); Anoperineal fistula (9)
